interleukin-5 production (GO:0032634)
Mus musculus, miEAA, GO Annotations indirect mature

microRNAs (2):
- mmu-miR-210-3p
- mmu-miR-1894-5p
